DNA recombination (GO:0006310)
Caenorhabditis elegans, WormEnrichr library GO Biological Process AutoRIF

Set type: genes linked to the term through PubMed papers that mention both

Genes (32):
brc-1, him-6, syp-3, air-2, smc-4, rad-51, mus-81, fcd-2, xpf-1, fan-1, slx-1, cku-80, dpy-27, brd-1, mrt-1, lig-4, exo-1, dog-1, nth-1, brc-2, smc-3, wrn-1, cosa-1, peel-1, exo-3,
csb-1, sgo-1, hus-1, xpa-1, gen-1, xpc-1, htp-3
